Factor: Abd-B (Abdominal B)
Organism: Drosophila melanogaster
Source: ChIP-Atlas target genes
Method: ChIP-seq peaks within 5 kb of the transcription start site, averaged over public experiments; at most 1,000 genes are listed

Genes ranked by mean peak score (1000):
MtnA, CG8500, CG12947, CG43438, CG14657, abd-A, ORY, Abd-B, mld, REPTOR, CG13625, His4:CG33909, His4:CG33905, His4:CG33903, His4:CG33901, His4:CG33889, His4:CG33887, His4:CG33885, His4:CG33883, His4:CG31611, His3:CG33866, His3:CG33863, His3:CG33860, His3:CG33857, His3:CG33854,
His3:CG33851, His3:CG33848, His3:CG33845, His3:CG33842, His3:CG33839, His3:CG33836, His3:CG33833, His3:CG33815, His3:CG33812, His3:CG33809, His3:CG33806, His3:CG33803, His3:CG31613, His3:CG33830, His3:CG33827, His3:CG33824, His3:CG33821, His3:CG33818, His2B:CG33904, His2B:CG33898, His2B:CG33896, His2B:CG33894, His2B:CG33892, His2B:CG33890, CG7460,
His2B:CG33868, His1:CG33831, His1:CG33828, His1:CG33825, His1:CG33822, His1:CG33819, His1:CG33816, His1:CG33810, His2B:CG33910, His2B:CG33908, His2B:CG33906, His2B:CG33902, His2B:CG33900, His2B:CG33888, His2B:CG33886, His2B:CG33884, His2B:CG33882, His2B:CG33880, His2B:CG33878, His2B:CG33876, His2B:CG33874, His2B:CG33872, His2B:CG33870, Mob2, His1:CG33864,
His1:CG33849, His1:CG33846, His1:CG33843, His1:CG33840, His1:CG33837, His1:CG33813, His1:CG33804, His1:CG31617, His2A:CG33865, His2A:CG33862, His2A:CG33850, His2A:CG33847, His2A:CG33844, His2A:CG33841, His2A:CG33838, His2A:CG33835, His2A:CG33832, CG6891, CCKLR-17D3, His2A:CG33808, trol, His4:CG33899, His4:CG33897, His4:CG33895, His4:CG33893,
His4:CG33891, His1:CG33834, His4:CG33869, CG11360, His1:CG33852, His1:CG33807, His4:CG33881, His4:CG33879, His4:CG33877, His1:CG33801, PyK, Muted, CG7071, CG7069, CG5382, Polr3F, His4:CG33907, CG10939, Epac, Cyp6a2, CG11788, CG10444, His2B:CG17949, His2A:CG33829, His2A:CG33826,
His2A:CG33823, His2A:CG33820, His2A:CG33817, His2A:CG33814, His2A:CG31618, papi, pnt, mio, daed, Uch, CG42371, CG34174, CG15386, CG15385, CG13962, TfIIEalpha, Sugb, CG32085, KrT95D, Lsd-2, Cox17, CG33178, CG33177, CG32945, yem,
Ctl2, Frl, CG6833, CG13484, Tgi, Abp1, pes, kat80, Mfe2, CG12507, heca, mtTFB1, crim, Ccdc56, CG11658, grsm, Spc25, Cyp304a1, speck, prage, Adar, AOX4, AOX3, gas, E(spl)m4-BFM,
E(spl)m3-HLH, E(spl)m2-BFM, CG42709, CG2070, CG2065, Rdh1, DCTN4-p62, lola, CG34342, CG9837, Grl43a, CrebB, fiz, Eo, CG14406, CG12398, CG1092, Sgs8, Sgs7, Sgs3, CG7512, CG33500, CG33272, alpha-Man-Ia, CG30389,
RpLP1, CG13692, CG13690, CG11885, BBS8, TP53INP, Zip99C, CG34133, Idgf2, Idgf1, CG5888, Pld, ps, apt, JhI-26, CG7747, CG42372, CG30324, CG30100, CG30099, sbb, Samuel, CG14915, mor, Hel89B,
Nadk1a, kto, mRpS17, Nop60B, Pepck2, CG14762, Hexo2, Sym, Madm, CG14857, CG14856, CG14855, nub, CG4829, mRpL13, CG10602, Fer3, CG6908, CG6834, CG18765, Rh5, CG32264, ogre, bou, GLS,
sty, Eaat2, CG43074, CG42324, CG9886, CG44139, CG34448, CG34447, sea, fabp, Mrp4, Snx27, CG15773, ru, CG13559, CG13558, px, Usp5, BtbVII, zfh2, Den1, spidey, snz, dpr14, CG13323,
Mbs, disco-r, ana3, CG8839, Max, Mettl5, CG45081, CG42374, CG14088, CG14085, Aldh7A1, Nlg2, mRF1, kek4, CG9426, CG15482, mrt, CG3368, CG8960, CG5707, vis, fdl, Trax, Cog2, Mef2,
CG10481, Hgsnat, CG4041, Papss, GstE12, CG3894, CG12848, shn, Surf6, RhoGAP92B, Eip75B, klar, DIP-epsilon, CG13982, IP3K1, Ppa, cyc, Fibp, Deaf1, Src64B, HDAC1, CG32246, CG14443, Atg9, SNF4Agamma,
Manf, CG14879, CG11313, Vmat, Gale, fru, CG43736, shep, CG5078, CG32425, CG17637, CG31798, CG17544, ATP8B, CG8861, CG16749, CG12951, Sema1a, CG34404, CG32181, Adgf-A2, Adgf-A, CG42540, CG33777, CG11357,
lz, c11.1, CG5191, CG7920, Mnr, CG1494, Kap3, CG34348, CG6171, thw, CG14606, CG14605, fbp, bsh, Vti1b, Vha100-2, mEFTu2, az2, tna, CG17224, Gclc, CG13891, ph-d, Vha13, Nup58,
CG17264, CG4269, CG3927, Pez, Cpr, Cap-G, CG3955, CG13326, Dys, heph, CG2003, Spn42Dd, Spn42Dc, Spn42Db, Pomp, Tlk, mdy, CG13280, CG42393, pdgy, Synj, GlcT, CG2921, bbg, CG6073,
CG34130, CG34129, CG31086, Pak, Hr83, CG8060, CG4282, CG30096, CG7255, Best3, tacc, hdly, kuk, Keap1, Atpalpha, ena, Obp18a, Swim, CG3402, CG17991, galectin, CG11374, Spn, CG1575, rno,
mri, NitFhit, kay, Npc2b, Smg5, shot, CG10877, CG11369, bab1, CG32944, CG31528, CG43402, CG32192, Egfrap, Lsp1beta, robls54B, robl, mthl4, mthl3, CG14478, CG10764, ftz-f1, Prosbeta7, CG7912, Tet,
CG9328, Ids, CG12012, lolal, adp, Naus, CG10914, link, Roe1, Nadk1b, CG13334, sm, neur, CG14659, CG14658, CG6231, CG11475, CG11474, CG34437, CG34436, sturkopf, Myo61F, Herc4, bun, UQCR-11,
MED21, Imp, tmod, CG34155, mlt, KCNQ, Mctp, vap, subdued, Muc14A, CG12698, Cyp6a8, Cyp6a21, bol, Dhpr, nsr, Ugt317A1, RpS24, CG3746, CG34446, CG34445, CG30195, CG2852, Ugt49C1, Ugt49B1,
SpdS, Calr, CG9427, CG8319, sPLA2, CG11123, Cerk, tx, Irk1, Hex-t2, Hex-t1, nudC, CG9674, spz, CG43935, CG8679, Cyp4e2, Cyp4e1, Cyp4ad1, CG11050, CG12290, CG31191, p, dlt, alpha-Spec,
Patj, Cdc37, CG34330, CG12020, pkaap, crp, chn, ERp44, CG3632, Abl, ec, HnRNP-K, nuf, eIF4E6, CG42354, CG1951, CG14518, jigr1, His4:CG33875, His4:CG33873, His4:CG33871, flw, Psf3, Svil, CG5004,
pxb, spt4, muskelin, Iswi, CG33792, CG33672, Mvk, alpha4GT1, Pdp1, Prp40, Mec2, HP1D3csd, CycJ, CG32267, CG14971, His2A:CG33859, His2A:CG33856, His2A:CG33853, Galphao, Agpat2, Aasdh, Rubicon, CAH3, CG6125, CG1628,
Atx2, LysS, CG6567, CG4565, CG4511, CG42394, Zasp52, CG33465, pnut, Mip, CG7692, Ir67a, myo, ey, BubR1, Ugt302K1, Ugt302E1, Ugt302C1, CG4757, gish, fig, Sdic1, His1:CG33861, His1:CG33858, His1:CG33855,
CG9581, CG9578, AnxB10, ImpL2, Ulp1, Mur18B, Cyp6a9, Cyp6a20, CG14195, nebu, spag, DnaJ-60, CG42568, CG33490, CG33489, pAbp, CG1907, Upf2, CG1571, CG43051, CG41562, CG40813, CG5902, Targ2, Targ1,
CG32115, Epp, CG13603, CG10512, Ubr1, aux, Rrp45, CG4768, l(3)04053, atos, CG7369, CG11241, CG17746, CG12078, Spn42De, Lk6, CG9663, CG3277, Ldh, L2HGDH, CG10431, CG5346, CG33099, CG6163, HisT,
CG13082, MED8, CG8929, msd5, msd1, Hmbs, CG2211, Lrch, CG14323, JMJD6, sals, mRpL22, if, Sap30, PGRP-LB, Kank, CG9609, C3G, a10, Fit2, CG7730, CG6652, CG17834, eEF1gamma, anchor,
Vps60, Nmdmc, Mst85C, Muc30E, Etl1, CG13124, snu, Sid, CG33346, comm2, Npc2h, Npc2g, Mvd, CG8944, CG15543, CCT6, kek1, shop, htk, Ets21C, CAP, Taf1, Ass, Mesh1, Cyt-c1L,
CG5984, CG18766, CG15093, mRpL19, CG8036, CG46310, l(2)34Fd, l(2)34Fc, hth, Rab14, Pgant35A, CG43052, l(1)G0004, jb, Syx16, HERC2, Lint-1, Trf4-1, PpN58A, IntS4, Fili, CG12112, Inx3, CG14325, AttD,
hfp, Psa, jvl, CHKov2, CHKov1, Ance-3, Ance-2, Acyp, Tsp68C, Hml, CG8757, CG8750, CG6933, CG17145, l(2)10685, MFS3, E(spl)m7-HLH, Sesn, CG46429, Alg3, Socs36E, Ect3, CG5783, CG17681, CG15155,
CG43107, CG43103, inaE, Ttc30, CtsB, amrt, trio, CG9205, CG31195, tra2, Polr1A, CG33469, CG33468, CG12868, Blos1, RYBP, CG4822, CG42867, CG30273, CG30269, CG13694, CG13516, CG17883, alpha-Est9, Mics1,
Obp49a, Nup188, CG8768, CG30053, CG13148, goe, yellow-d2, yellow-d, Golgin245, bin3, Shmt, CG3726, drn, capt, Tk, Tango14, CG1090, Vps20, RpS16, CG4294, Desat1, CG12826, CG30355, Rgk2, Pepck1,
Mdh1, Cnot4, CG45087, CG7768, ct, Clamp, stas, CG8326, zda, tud, Sec6, Pu, Cth, CG4286, Atg7, mon2, PRAS40, CG8673, CG8668, CG3662, CG12375, MESR3, IFT46, Atac2, Fhos,
rngo, Cdc50, fz, Gadd45, regucalcin, Lsm12a, Chrac-16, CG1492, mRpS16, cg, ReepB, CG44245, CG10562, CG10560, CG10559, CG10553, nkt, l(1)G0469, Prp16, bor, asun, Plod, CLIP-190, CG7607, Pde11,
Vha16-1, CG33919, jing, dock, CG3862, CG2004, CG6836, CG32204, Ugt316A1, Sfxn2, IA-2, sug, hig, CG13319, Rab26, Pc, capu, Tak1, CG42674, Atf3, Pde8, sage, Vps16A, TrpRS, Aldh,
cnc, Reck, l(2)k09913, P5CDh2, Fib, CG6656, CG34148, CG31178, CG3085, msi, tou, ref(2)P, CG13081, CG10337, Antp, Hers, Past1, Hk, CG12643, CG12279, Rtnl1, NK7.1, CG31678, hts, Hph,
ush, trc, how, Tim17a2, CG32221, CG13375, vib, CG11703, Adk3, Syx1A, Btk, RabGGTa, Ctps, CG45071, Cipc, unc-5, CG6901, CG44044, CG17929, icln, Smurf, RhoGAP54D, ND-51L1, CG30105, eIF3f1,
mRpS23, CenG1A, CG33307, CG33306, U4-U6-60K, Ir60e, CG7564, CG4612, Brca2, tara, twr, lab, agt, Hsp70Ba, HmgZ, HmgD, CG5608, CG1307, CG7166, Alg11, Idgf3, CG7914, CG14194, osa, ben,
Ste12DOR, Rev1, Pxt, MED30, daw, crol, drongo, Syt14, CG9795, srp, CG2233, endos, Ptip, ETHR, CG6650, beta3GalTII, Gle1, CG8635, CG42753, CG18367, NAT1, mbc, Nup98-96, CG32816, sinah,
sina, Tango5, Polr2G, ND-AGGG, CG13705, hoka, BTBD9, Atg8a, EcR, cold, Ptth, Pph13, Ipk2, CG33080, THADA, Pdk1, Sur-8, CG7017, CG42824, CG42823, CG34280, CG34279, sky, olf413, Galphaq
